# Segawa Syndrome

Organism: Homo sapiens
Source: PathWhiz, Enrichment Map gene sets

Genes (8):
GCH1, PTS, AKR1B1, DHFR, SPR, QDPR, GCHFR, CBR1

Identifier: PW000466
